Disease: hypermethioninemia with deficiency of S-adenosylhomocysteine hydrolase
Species: Homo sapiens
Database: Rat Genome Database disease ontology annotations
Description: A hypermethioninemia characterized by autosomal recessive inheritance of psychomotor delay, severe myopathy, hypermethioninaemia and elevated serum creatine kinase levels that has material basis in compound heterozygous mutation in the AHCY gene on chromosome 20q11.
Identifier: DOID:0111039
Synonyms: AHCY-RELATED DISORDER; hypermethioninemia due to S-adenosylhomocysteine hydrolase deficiency; hypermethioninemia with S-adenosylhomocysteine hydrolase deficiency; psychomotor retardation due to S-adenosylhomocysteine hydrolase deficiency
Parent terms: is a hypermethioninemia
Evidence codes: IAGP association of genotype and phenotype

Genes annotated directly (1):
- AHCY (adenosylhomocysteinase): IAGP from ClinVar; IAGP from OMIM; IAGP from ClinVar PMID:15024124; 6 more
